# Tessadori-van Haaften Neurodevelopmental Syndrome 4

Organism: Rattus norvegicus
Source: Rat Genome Database disease ontology annotations
Evidence codes: ISO sequence orthology

Characterized by global developmental delay with poor overall growth, variably impaired intellectual development, learning difficulties, distal skeletal anomalies, and dysmorphic facies. Caused by heterozygous mutation in the H4C9 gene on chromosome 6p21.

Genes annotated directly (1):
- H4c8 (H4 clustered histone 8): ISO from OMIM

Identifier: DOID:9006342
Synonyms: TEVANED4
Parent terms: is a Tessadori-van Haaften Neurodevelopmental Syndrome
